adenosine to inosine editing
Bos taurus, Gene Ontology annotations

The conversion of an adenosine residue to inosine in an RNA molecule by deamination.

Identifier: GO:0006382
Parent terms: is a base conversion or substitution editing
Child terms with annotated genes: tRNA wobble adenosine to inosine editing (1)
Aspect: biological process
Evidence codes: IBA biological aspect of ancestor; IEA electronic annotation

Genes annotated directly (3):
- ADAR (adenosine deaminase RNA specific): involved in, IBA
- ADARB1 (adenosine deaminase RNA specific B1): involved in, IEA
- ADARB2 (adenosine deaminase RNA specific B2 (inactive)): involved in, IBA

Further genes annotated to more specific terms (1):
- ADAT2 (adenosine deaminase tRNA specific 2)
